Organism: Aspergillus nidulans FGSC A4
Source: Gene Ontology annotations
Aspect: molecular function
Evidence codes: IBA biological aspect of ancestor; IDA direct assay; IEA electronic annotation

Genes annotated directly (3):
- ANIA_04860 (protein pmeB): enables, IBA; IEA
- ANIA_07966 (uncharacterized protein): enables, IEA
- pmeA (protein pmeA): enables, IDA PMID:16844780; IBA; IEA

GO term: pectinesterase activity
Catalysis of the reaction: pectin + n H2O = n methanol + pectate.
Identifier: GO:0030599
Synonyms: pectin methylesterase activity
Parent terms: is a carboxylic ester hydrolase activity
